Gene set: 5'-nucleotidase activity
Species: Homo sapiens
Database: Harmonizome dataset GO Molecular Function Annotations 2015
Description: Catalysis of the reaction: a 5'-ribonucleotide + H2O = a ribonucleoside + phosphate. (Gene Ontology, GO_0008253)
Link: http://amigo.geneontology.org/amigo/term/GO:0008253
Set type: molecular function

Genes (12):
NT5C, ACP3, NT5C1A, NT5DC1, NT5DC2, NT5DC3, NT5C3B, NT5E, NT5M, NT5DC4, NT5C3A, NT5C2
